Gene list: GMS10 CENTRAL NERVOUS SYSTEM
Species: Homo sapiens
Database: Enrichr library Cancer Cell Line Encyclopedia
Set type: genes highly expressed in a cancer cell line relative to other lines
Resource: https://portals.broadinstitute.org/ccle/home

Genes (54):
ACTA1 ACTG2 APAF1 BRINP1 BTN2A1 CA3 CDH5 CHI3L1 CHRDL1 CNN1 CPA3 CXCL10 CXCL11 DDO DMRTA2 DNAH12 DOCK9 FAM167B FGF1 FOXG1 FPR1 GBP1P1 GBP5 GPATCH2L H2BC17
IDO1 JAM2 JPH2 KCNMB1 LINC01551 LOC100126784 LOC100192378 LOC100505851 LOC100506271 LOC100507575 LOC100652951 MAMDC2 MGAM MGARP NPAS4 NSAP11 NXPH2 OAS2 OASL OR5P2 PCDHB8 PDCD1LG2 RHOJ RIMS1 RSAD2
RTL3 SAMHD1 SP8 TLR4
